TGF-beta receptor type II (TGFBR2)
Therapeutic Target Database, clinical trial target

Gene: TGFBR2
Synonyms: Transforminggrowth factor-beta receptor type II; Transforming growth factor-beta receptor type II; TbetaR-II; TGFR-2; TGF-beta type II receptor; TGF-beta receptor type-2
Class: Kinase
EC number: EC 2.7.11.30
Function: Transduces the TGFB1, TGFB2 and TGFB3 signal from the cell surface to the cytoplasm and is thus regulating a plethora of physiological and pathological processes including cell cycle arrest in epithelial and hematopoietic cells, control of mesenchymal cell proliferation and differentiation, wound healing, extracellular matrix production, immunosuppression and carcinogenesis. The formation of the receptor complex composed of 2 TGFBR1 and 2 TGFBR2 molecules symmetrically bound to the cytokine dimer results in the phosphorylation and the activation of TGFRB1 by the constitutively active TGFBR2. Activated TGFBR1 phosphorylates SMAD2 which dissociates from the receptor and interacts with SMAD4. The SMAD2-SMAD4 complex is subsequently translocated to the nucleus where it modulates the transcription of the TGF-beta-regulated genes. This constitutes the canonical SMAD-dependent TGF-beta signaling cascade. Also involved in non-canonical, SMAD-independent TGF-beta signaling pathways. Transmembrane serine/threonine kinase forming with the TGF-beta type I serine/threonine kinase receptor, TGFBR1, the non-promiscuous receptor for the TGF-beta cytokines TGFB1, TGFB2 and TGFB3.

Drugs by highest clinical status
Phase 1: TGF-BR2 mab
Investigative: LY2109761 (inhibitor); PMID16539403C15b (inhibitor); PMID23639540C13d (inhibitor); PMID23639540C13a (inhibitor)
